# uterine cervix

Organism: Homo sapiens
Source: Harmonizome dataset TISSUES Experimental Tissue Protein Expression Evidence Scores
Set type: tissue
Association: protein-tissue associations by integrating evidence from experimental studies
Measurement: association by data aggregation

A constricted portion of an organ or part; especially: the narrow outer end of the uterus. (BRENDA Tissue and Enzyme Source Ontology, BTO_0001421)

Genes (195):
TUBB, ALDOA, RPS2, RPS3, EIF4A1, PKM, UBC, ACTB, PGK1, ASS1, VIM, EEF1G, KRT13, KRT17, RPL4, RPL3, RACK1, FTH1, LDHA, RPSA, RPL7A, RPL13A, ENO1, HLA-B, ACTG1,
TUBA1B, EEF1A1, RFPL4A, GAPDH, ATF4, CCT3, ATP5F1B, CCT7, HNRNPA1, KRT7, LMNA, BCAR1, PGAM1, RHOA, ATP5F1A, NPM1, FUS, TOMM20, WARS1, RPS3A, NONO, NUCLEOLIN, EIF4A2, TKT, NAP1L1,
EIF3L, PEDS1, SLC3A2, RPL10, RPL13, C1QL3, HNRNPC, LRRC75A, HLA-A, PHGDH, TUBA1C, HSPA8, RPS4X, FOS, SLC25A6, RPS6, RPL8, XRCC6, IGHG1, HSP90AB1, RPL9, RPSA2, MCM7, CHAMP1, C1GALT1,
TPT1, IMPDH2, QRICH1, CUL4A, CSRP1, SRMS, PDS5B, HEXIM1, QARS, SIX1, SQSTM1, TM4SF1, SLC25A3, KPNB1, RAMAC, EIF4B, HNRNPA2B1, MUC5B, RPLP0, RHCG, GTF2I, MRPL37, SERBP1, POLD1, PABPC1,
AP2M1, ARF1, SMARCA5, TAGLN2, SLPI, CDK9, ESR1, SF3A1, PPM1G, RPS17, TRAP1, RPS8, LDHB, SERPINH1, MORF4L2, RPS5, SRSF6, AKAP1, VASP, ARHGDIA, TENT4A, RPS27A, RPL15, RPL12, CKAP5,
HNRNPK, HNRNPM, CD55, GARS1, RPL6, RPL5, SCD, DDIT4, HDAC2, ZC3H18, B2M, TXNIP, H3-3A, KRT1, KRT5, TMBIM6, RPS20, RPL18A, BACC1, DCN, LYPD3, YBX1, HSPD1, TPI1, NUDC,
YWHAE, PPIA, HNRNPL, GOLGB1, UBTF, COPS5, DNPEP, KRT6C, KRT8, KRT19, GRN, GNAS, S100A9, EIF1, COPZ1, HMGN2, MDM2, SHISA5, BSG, TSC22D1, PPP1R8, SCAF8, RBMX, ALYREF, CCT5,
FABP5, CANX, EIF2S3, KRT18, CMTM2, KARS1, ERP29, HLA-C, SLC7A5, NAE1, SHMT2, H3-4, PTPN2, HMGB1, RBM8A, ANXA2, PRDX6, PRDX1, SORD, HMGA1
